Organism: Gallus gallus
Source: Gene Ontology annotations
Aspect: molecular function
Evidence codes: IBA biological aspect of ancestor; IEA electronic annotation; ISS sequence or structural similarity

Genes annotated directly (4):
- ACVR1C: enables, IEA
- ACVR2A: enables, ISS; IBA
- ACVR1B: contributes to, IEA
- ACVR2B: enables, IBA

Further genes annotated to more specific terms (4):
ATVR1, BMPR2, TGFBR2, TGFBR2L

GO term: activin receptor activity
Combining with activin and transmitting the signal from one side of the membrane to the other to initiate a change in cell activity. Activin is one of two gonadal glycoproteins related to transforming growth factor beta.
Identifier: GO:0017002
Synonyms: activin-activated receptor activity
Parent terms: is a transmembrane receptor protein serine/threonine kinase activity
Child terms with annotated genes: activin receptor activity, type I (5); activin receptor activity, type II (1)
